# absent floor plate

Organism: Mus musculus (genes given as human orthologs)
Source: Harmonizome dataset MPO Gene-Phenotype Associations
Set type: phenotype
Association: gene-phenotype associations from phenotyping studies of knockout mice
Measurement: association by various assays depending on phenotype

absence of the specialized glial structure (non-neuronal cells) situated at the ventral midline of the embryonic neural tube; this structure spans the anteroposterior axis from the midbrain to the tail regions, separating the left and right basal plates of the developing neural tube, and serves as an organizer to ventralize tissues in the embryo as well as to guide neuronal positioning and differentiation along the dorsoventral axis of the neural tube (Mammalian Phenotype Ontology, MP_0000926)

Genes (17):
SHH, ARL13B, FOXA2, INTU, GLI2, ITGB8, RPGRIP1L, IFT88, IFT57, STIL, DISP1, TCTN2, NODAL, TMEM107, RBL2, HHAT, TCTN1

Link: http://www.informatics.jax.org/searches/Phat.cgi?id=MP:0000926
